# Diabetic mastopathy

Organism: Homo sapiens
Source: Enrichr library Rare Diseases GeneRIF ARCHS4 Predictions
Set type: genes associated with a disease
Resource: https://www.ncbi.nlm.nih.gov/gene/about-generif

Genes (200):
ABCC1, ABCD1, ABTB2, ACOD1, ACSL1, ADGRE2, ADORA2A, AMPD3, AP5B1, APOL6, AQP9, ARHGAP31, ARHGEF11, ATF3, ATP13A3, B4GALT5, BACH1, BATF2, BCL3, C5AR1, CASP5, CCL3L3, CCR5, CCRL2, CD274,
CD40, CD68, CEBPB, CFLAR, CHMP4B, CHST15, CLCF1, CMPK2, COXFA4L3, CREG1, CSF3, CTSA, CTSZ, CXCL1, CXCL16, CXCL2, CXCL3, CXCL8, DDX60L, DENND5A, DHX58, DRAM1, DSE, DTX3L, DUSP5,
EHD1, ELF4, ELL, EMILIN2, EPOP, FFAR3, FLVCR2, FNDC3B, FOSL2, GADD45B, GBP1, GBP2, GCH1, GK, GNS, GPR132, GPR84, GRAMD1A, GRN, HCAR2, HCK, HELZ2, ICAM1, IER3, IFIH1,
IFIT3, IFNGR2, IGF2R, IL10, IL10RA, IL13RA1, IL15RA, IL1B, IL1RN, IL27, IL6, INSIG1, IRAK2, ISY1-RAB43, ITPKC, KDM6B, KMO, LACTB, LAMP1, LAP3, LILRB1, LILRB2, LILRB3, LILRB4, LITAF,
LRP10, LYN, MAN2B1, MAP2K3, MAPKAPK2, MCL1, METRNL, MGAT1, MMP19, MOB3C, MSC, MX2, MYO1E, MYO9B, N4BP1, NCF2, NECTIN2, NEURL3, NFE2L2, NFKB1, NFKB2, NFKBIE, NFKBIZ, NINJ1, NIPAL4,
NOD2, OASL, OGFR, OSCAR, PACSIN2, PARP14, PDGFB, PFKFB3, PI4K2B, PICALM, PIK3AP1, PIK3R5, PILRA, PIM3, PLAUR, PML, PRKCD, PTGS2, PTPN1, PTPRJ, PTX3, RAB35, RAB7B, RASL11A, RELB,
RIPK1, RNF19B, RSAD2, SBNO2, SDC4, SERPINB2, SIGLEC1, SLAMF1, SLAMF7, SLC15A3, SLC2A6, SLC43A2, SNX9, SOCS1, SOCS3, SOD2, SPHK1, SPSB1, SQOR, SRC, STAT3, STK40, STX11, SUSD6, TICAM1,
TJP2, TLR2, TLR4, TMBIM1, TMEM127, TMEM63B, TNF, TNFAIP2, TNFRSF1B, TNFSF9, TNIP1, TNIP3, TOM1, TRAF1, TRIM25, TRIP10, TYMP, UNC93B1, USP12, VASP, WDR1, ZC3H12A, ZDHHC5, ZNFX1, ZNRF2
